# chronic kidney disease

Organism: Homo sapiens
Source: Harmonizome dataset HPO Gene-Disease Associations
Set type: phenotype
Association: gene-phenotype associations by mapping disease genes to disease phenotypes
Measurement: association by data aggregation

Functional anomaly of the kidney persisting for at least three months. (Human Phenotype Ontology, HP_0012622)

Genes (50):
COL4A4, TMEM67, CLDN19, NPHP4, IFT172, IFT43, COL4A5, OCRL, PAX2, CD151, FN1, TTC21B, IFT122, CFHR5, CLDN16, GATA3, NEK8, XPNPEP3, AHI1, CLCN5, IQCB1, CTNS, SARS2, WT1, MYO1E,
MUC1, INF2, TRPC6, DGKE, COL4A3, PLCE1, GLIS2, COQ8B, NPHP1, MMUT, ARHGDIA, REN, NPHS2, LAMB2, WDR19, CEP83, IFT140, HNF1B, CFH, MYH9, INVS, RAD51C, FAN1, SLC7A7, CEP290

Link: http://compbio.charite.de/hpoweb/showterm?id=HP:0012622
